# Lysinuric Protein Intolerance

Organism: Mus musculus
Source: SMPDB, Enrichment Map gene sets
Note: members projected from human orthologs

Genes (27):
- Scnn1b (sodium channel, nonvoltage-gated 1 beta)
- Slc7a5 (solute carrier family 7 (cationic amino acid transporter, y+ system), member 5)
- Slc3a2 (solute carrier family 3 (activators of dibasic and neutral amino acid transport), member 2)
- Slc7a9 (solute carrier family 7 (cationic amino acid transporter, y+ system), member 9)
- Scnn1g (sodium channel, nonvoltage-gated 1 gamma)
- Slc22a2 (solute carrier family 22 (organic cation transporter), member 2)
- Slc3a1 (solute carrier family 3, member 1)
- Slc7a7 (solute carrier family 7 (cationic amino acid transporter, y+ system), member 7)
- Atp1a1 (ATPase, Na+/K+ transporting, alpha 1 polypeptide)
- Slc12a1 (solute carrier family 12, member 1)
- Atp1a2 (ATPase, Na+/K+ transporting, alpha 2 polypeptide)
- Slc6a20a (solute carrier family 6 (neurotransmitter transporter), member 20A)
- Atp1a3 (ATPase, Na+/K+ transporting, alpha 3 polypeptide)
- Slc12a3 (solute carrier family 12, member 3)
- Clcnkb (chloride channel, voltage-sensitive Kb)
- Slc7a8 (solute carrier family 7 (cationic amino acid transporter, y+ system), member 8)
- Slc14a2 (solute carrier family 14 (urea transporter), member 2)
- Slc12a6 (solute carrier family 12, member 6)
- Atp1b2 (ATPase, Na+/K+ transporting, beta 2 polypeptide)
- Atp1b3 (ATPase, Na+/K+ transporting, beta 3 polypeptide)
- Scnn1a (sodium channel, nonvoltage-gated 1 alpha)
- Slc38a4 (solute carrier family 38, member 4)
- Slc7a6 (solute carrier family 7 (cationic amino acid transporter, y+ system), member 6)
- Slc1a1 (solute carrier family 1 (neuronal/epithelial high affinity glutamate transporter, system Xag), member 1)
- Nr3c2 (nuclear receptor subfamily 3, group C, member 2)
- Atp1b1 (ATPase, Na+/K+ transporting, beta 1 polypeptide)
- Slc22a6 (solute carrier family 22 (organic anion transporter), member 6)

Identifier: SMP0000197
